TBC1D12
Homo sapiens, miEAA, NPInter mature

microRNAs (33):
- hsa-miR-301b-3p
- hsa-miR-1179
- hsa-miR-330-3p
- hsa-miR-4307
- hsa-miR-130b-3p
- hsa-miR-181a-2-3p
- hsa-miR-576-3p
- hsa-miR-1264
- hsa-miR-519b-3p
- hsa-miR-3137
- hsa-miR-518c-3p
- hsa-miR-519c-3p
- hsa-miR-527
- hsa-miR-19b-1-5p
- hsa-miR-126-3p
- hsa-miR-603
- hsa-miR-130a-3p
- hsa-miR-518a-3p
- hsa-miR-3666
- hsa-miR-454-3p
- hsa-miR-301a-3p
- hsa-miR-639
- hsa-miR-19a-3p
- hsa-miR-582-3p
- hsa-miR-944
- hsa-miR-222-3p
- hsa-miR-4295
- hsa-miR-519a-3p
- hsa-miR-380-3p
- hsa-miR-548d-3p
- hsa-miR-1224-3p
- hsa-miR-325
- hsa-miR-607
